rDNA heterochromatin formation
Homo sapiens, Gene Ontology annotations

The formation of heterochromatin at ribosomal DNA, characterized by the modified histone H3K9me3.

Identifier: GO:0000183
Synonyms: rDNA heterochromatin assembly
Parent terms: is a facultative heterochromatin formation; part of nucleolar chromatin organization
Aspect: biological process
Evidence codes: IBA biological aspect of ancestor; IDA direct assay; IEA electronic annotation; IMP mutant phenotype; ISS sequence or structural similarity; NAS non-traceable author statement; TAS traceable author statement

Genes annotated directly (7):
- BAZ2A (bromodomain adjacent to zinc finger domain 2A): involved in, ISS
- BEND3 (BEN domain containing 3): involved in, IMP PMID:26100909; IEA; IBA
- RRP8 (ribosomal RNA processing 8): involved in, IDA PMID:18485871; IMP PMID:18485871; IBA
- SIRT1 (sirtuin 1): involved in, IDA PMID:18485871; IMP PMID:18485871; TAS
- SIRT2 (sirtuin 2): involved in, NAS PMID:11427894; IBA
- SMARCA5 (SNF2 related chromatin remodeling ATPase 5): involved in, IEA
- SUV39H1 (SUV39H1 histone lysine methyltransferase): involved in, IDA PMID:18485871; IMP PMID:18485871; TAS

Complexes and other annotated entities (1):
- eNoSc complex: involved in, IMP PMID:18485871
